Organism: Rattus norvegicus
Source: miEAA, miRWalk Pathways mature

microRNAs (15):
rno-miR-1-3p, rno-miR-125a-5p, rno-miR-132-3p, rno-miR-133b-3p, rno-miR-206-3p, rno-miR-214-3p, rno-miR-221-3p, rno-miR-222-3p, rno-miR-290, rno-miR-292-5p, rno-miR-320-3p, rno-miR-338-3p, rno-miR-378a-3p, rno-miR-499-5p, rno-miR-664-3p

microRNA set: WP1308 Endochondral Ossification
